Organism: Schizosaccharomyces pombe
Source: Gene Ontology annotations
Aspect: molecular function
Evidence codes: IBA biological aspect of ancestor; IEA electronic annotation; ISO sequence orthology

Genes annotated directly (6):
- dhp1 (5'-3' exoribonuclease Dhp1): enables, IEA
- rex4 (exoribonuclease Rex4): enables, IEA; IBA
- rex1 (3'-5'- exoribonuclease Rex1): enables, IEA; IBA
- rrp17: enables, ISO
- rex3: enables, IEA; IBA
- exo2: enables, IEA

Further genes annotated to more specific terms (37):
- mpp6 (nuclear exosome-associated RNA binding protein Mpp6)
- tri1 (CAF1 family ribonuclease)
- cdc27 (DNA polymerase delta subunit Cdc27)
- pso2
- SPOM_SPAC12G12.16C (XP-G family Fen1-like nuclease)
- rrp42 (exosome subunit Rrp42)
- caf1 (CCR4-NOT core DEDD family RNase subunit Caf1)
- mpn1
- fan1 (fanconi-associated nuclease 1)
- ysh1 (cleavage and polyadenylation specificity factor complex endoribonuclease subunit Ysh1)
- rex2
- cdm1 (DNA polymerase delta subunit Cdm1)
- dis32 (3'-5'-exoribonuclease Dis32)
- SPOM_SPBC17A3.08 (deoxyribonuclease Tat-D)
- dis3 (3'-5' exoribonuclease subunit Dis3)
- exo5 (mitochondrial single stranded DNA specific 5'-3' exodeoxyribonuclease Exo5.2;single-strand DNA-specific 5'-3' exodeoxyribonuclease Exo5)
- rad2 (FEN-1 endonuclease Rad2)
- rrp45 (exosome subunit Rrp45)
- pan2 (poly(A)-specific ribonuclease complex subunit Pan2)
- din1 (RNA NAD-cap (NAD-forming) hydrolase/RNA pyrophosphohydrolase Din1)
- SPOM_SPBC9B6.11C (CCR4/nocturin family endoribonuclease)
- rrp46 (exosome subunit Rrp46)
- rrp6 (exosome 3'-5' exoribonuclease subunit Rrp6)
- ccr4 (CCR4-Not complex subunit Ccr4)
- apn2 (DNA-(apurinic or apyrimidinic site) lyase APN2)
- meu32 (protein meu32)
- mre11 (Mre11 nuclease)
- cdc20 (DNA polymerase epsilon catalytic subunit Cdc20)
- SPOM_SPBC609.01
- exo1
- mtr4 (TRAMP complex ATP-dependent RNA helicase subunit Mtr4)
- rpm1
- rrp43 (exosome subunit Rrp43)
- sts5 (Dis3L2-like 3'-5'-exoribonuclease)
- eri1 (double-strand siRNA ribonuclease Eri1)
- cdc6 (DNA-directed DNA polymerase delta Cdc6)
- pog1 (DNA polymerase)

GO term: exonuclease activity
Catalysis of the hydrolysis of ester linkages within nucleic acids by removing nucleotide residues from the 3' or 5' end.
Identifier: GO:0004527
Parent terms: is a nuclease activity; is a hydrolase activity, acting on ester bonds
Child terms with annotated genes: phosphodiesterase I activity (2); DNA exonuclease activity (12); RNA exonuclease activity (27); 3'-5' exonuclease activity (30); 5'-3' exonuclease activity (9)
